Organism: Mus musculus
Source: Gene Ontology annotations
Aspect: molecular function
Evidence codes: IBA biological aspect of ancestor; IDA direct assay; IEA electronic annotation; IMP mutant phenotype; ISO sequence orthology

Genes annotated directly (4):
- Mc1r (melanocortin 1 receptor): enables, IDA PMID:9454589; IEA; IBA; ISO
- Mc3r (melanocortin 3 receptor): enables, IDA PMID:9454589; IBA; IEA; ISO
- Mc4r (melanocortin 4 receptor): enables, IDA PMID:9454589; IBA; IEA; ISO
- Mc5r (melanocortin 5 receptor): enables, IMP PMID:35926007; IMP PMID:9413988; IEA; ISO

GO term: melanocyte-stimulating hormone receptor activity
Combining with melanocyte-stimulating hormone to initiate a change in cell activity.
Identifier: GO:0004980
Synonyms: melanocyte stimulating hormone receptor activity; melanophore-stimulating hormone receptor activity
Parent terms: is a melanocortin receptor activity
